Gene set: TG(22:2(13Z,16Z)/20:2n6/22:4(7Z,10Z,13Z,16Z))
Species: Homo sapiens
Database: Harmonizome dataset HMDB Metabolites of Enzymes
Link: http://www.hmdb.ca/metabolites/HMDB54512
Set type: metabolite
Association: protein-metabolite associations by manual literature curation
Measurement: association by literature curation

Genes (34):
APOA1, APOA4, APOA5, APOB, APOC3, APOE, CD36, CEL, CES1, CETP, CPT1A, CPT1B, CPT2, DGAT1, DGAT2, LIPA, LIPC, LIPE, LIPF, LIPG, LPL, MGLL, MOGAT1, MOGAT2, MOGAT3,
MTTP, P4HB, PLB1, PNLIP, PNLIPRP1, PNLIPRP2, PNPLA3, PNPLA4, SLC27A1
